Organism: Homo sapiens
Source: GeneSigDB
Tissue: Leukemia
Study organism: Human
Platform: affy_U133A
Source paper: PMID 16109776, TableS11

Genes (438):
SYNGR1, IER3, ARAP2, GCH1, RP1-170O19.21, MS4A3, SPON1, SERPINA1, RHEX, IFITM1, LILRA3, FGL2, TCIRG1, EMP1, PTGER4, PDGFD, C2CD2, CD1C, ICAM4, CLIP3, CD34, CASP1, C5AR1, AC026703.1, DCHS1,
IFI30, TRH, PRODH, TGFB1I1, BPGM, LMNA, ISG20, LMO4, DSE, ERG, GPA33, ARHGEF17, MTMR11, VPREB1, DACH1, CACNA2D2, SERPINB2, CD38, SCHIP1, TRBC2, CTSD, S100P, SERPING1, PDE4B, NRXN2,
PPP1R16B, CTSL, ITM2C, H3C4, STS, ADCY2, HGF, PTX3, HOXB3, HIP1, SORT1, MN1, PMAIP1, PLS1, SPRY1, MEG3, HLA-DPA1, POLE, RUNX1, QPRT, CAVIN1, ADISSP, HSPG2, PELI1, SH3BP4,
WASF1, MAFB, HOXA10, PALM2AKAP2, SCO2, CCL1, SLC2A6, STAP1, SSBP2, CD3D, DEPTOR, ABHD2, ROBO1, H2BC8, TMEM176B, SCRN1, LILRA5, NAMPTP1, NAMPT, SPTBN1, PILRA, TMEM204, SIDT1, SMPDL3A, RHOBTB3,
TCN1, ABCC4, TOX, EPB41L3, AIM2, OTULINL, MX1, RRAGD, SOD2, RASGRP3, CSF3R, YPEL1, ABLIM1, KCNK5, TMEM176A, VEGFA, RGS1, MREG, ST18, PRKCD, SORL1, MECOM, TGFBI, TCF3, CCL20,
BANK1, H2AC19, SNCA, MYH11, HOXB2, FGFR1, CCL3L1, TKTL1, SERPINE2, AKR1C2, VCAN, CD69, MARCKS, NINJ1, PRAME, DPYSL2, CLU, CXCL2, GNS, GSN, PALM, CAMK1, FCN1, MLLT3, RUNX3,
KRT1, RAMP1, PROM1, HMOX1, MEIS1, RETN, H1-2, IL6, SNCAIP, EGFL7, HLA-DQA2, DPEP2, FZD2, CD19, ADIPOR1, ACSL1, KCNJ2, MEF2C, CD36, ITGA6, COL4A5, GMPR, F2RL1, BLNK, LPAR6,
CD7, PRKD3, HSPB1, LDLRAD4, PLAUR, TRGC2, TACSTD2, HPGDS, MDFIC, AK4P3, ANXA8, CEACAM4, PRKAR2B, LGALS2, HOXA7, BAALC, NPR3, LAPTM4B, SELENOP, PAM, WARS1, MPO, SAT1, PRTN3, PTPRCAP,
CD163, CTSG, TLR4, C1QA, SECTM1, RBPMS, LILRA6, CD86, CARD9, SPARC, MMP2, FBP1, PTPRM, HK3, CD48, FGR, RAP2A, TREM1, IFI16, MEST, POU4F1, HLA-DQA1, TNFAIP3, CLDN15, MEF2A,
FCGR3B, GYPC, TRPM4, JUP, PTAFR, APOBEC3A, LILRB1, FCGR2C, EPS8, LCN2, SERPINF1, FOXO1, AGTPBP1, LHFPL2, GJA1, CCL23, NT5E, MMP9, UGCG, PXDN, CCR1, TM6SF1, GALC, CD300C, EREG,
CHI3L1, ADGRE1, GGT1, PF4, SNURF, EFCAB13, CIAO3, LAMP5, NEDD4, GDF15, TNF, SMC4, FCER1A, HOPX, GNAI1, SCPEP1, DLK1, IL5RA, PHKA2, TFPI, SLC38A1, SNX10, TMEM158, H3C10, APP,
TPSAB1, NIBAN1, NBL1, TMOD1, LTBP1, PPBP, HBG2, ITM2A, EHD3, PDE3B, TSPOAP1, NCAM1, HOXA4, PLEK, SPIB, P2RX5, ALDH2, CCR2, TSPAN7, IFI44L, G0S2, BCL6, CD2, EZR, IRX5,
LTF, PCDHGC5, NCF1, BASP1, ATP9A, GNG7, TRIM16L, HOXB6, H2BC21, FAM171A1, CYTL1, HOMER3, BCL2A1, MPL, BEX3, FZD6, SPINK2, ZHX2, FPR1, CIITA, H2BC4, CCND2, HOXB5, SMAGP, OPTN,
PRDM2, MVP, NFKBIA, CYP2E1, GATM, LGALS3BP, ALAS2, PLA2G4A, FGF13, CX3CR1, TRAF5, ASS1, CAT, FLNB, HCAR3, HNMT, EVL, TNFAIP2, ABCB1, BAIAP3, XAGE1B, CXCL10, LRP3, CXCL3, FHL1,
C1QB, MXRA7, FOXC1, CEACAM6, VLDLR, IGF2R, CYP1B1, ETS2, CLEC10A, HPGD, LILRA1, ARHGAP22, ARHGEF12, CAST, CFB, PIEZO2, IL1B, PHLDA1, TBXAS1, MST1, TYMP, ELANE, B4GALT6, CSGALNACT1, VNN2,
SLC15A3, AE000661.11, HCK, CHST15, GPSM2, C3AR1, HOXA6, DHRS3, CLEC5A, ADCY3, CAV1, CPVL, JAG1, SCCPDH, TRIB1, PLXND1, CCL4, SMCO4, CD200, RPS6KA2, FTO, RUNX1T1, THBS1, DMXL2, CST7,
KIT, VNN1, STK32B, AQP9, MAN1A1, TNFSF10, HLA-DPB1, SLC16A3, CD14, MCTP1, TNFRSF21, AL355922.1, DEFB1, GATA3, ENDOD1, LAMC1, BPI, MSLN, FCMR, H1-0, CHKA, GPM6B, LILRB2, PTGIR, RHAG,
IGFBP7, HOXA5, TRIB2, THSD7A, NFKB2, KCNE5, ZAP70, IFI44, TTC27, PBX3, DNTT, S100A6, TSPAN13

Signature: Leukemia_Verhaak05_568genes
Table S1. The 569 most significantly differentially expressed probe sets between AML cases
